Organism: Homo sapiens
Source: TFLink, small- and large-scale evidence

Targets (1):
TNNI1

Transcription factor: NVL (nuclear VCP like)
